Organism: Homo sapiens
Source: Harmonizome dataset GO Molecular Function Annotations 2023
Set type: molecular function
Association: gene-molecular function associations from curated gene annotations
Measurement: association by literature curation

Genes (13):
TAF1, TBPL1, HDAC1, H2AZ1, RUVBL2, RELA, GTF2A1, POU2F1, H3-3A, TBP, FOS, STAT1, GTF2B

Gene set: RNA polymerase II core promoter sequence-specific DNA binding
Interacting selectively and non-covalently with the regulatory region composed of the transcription start site and binding sites for transcription factors of the RNA polymerase II basal transcription machinery. (Gene Ontology, GO_0000979)
Link: http://amigo.geneontology.org/amigo/term/GO:0000979
